Organism: Homo sapiens
Source: Enrichr library GWAS Catalog 2025
Set type: genes mapped to variants associated with a trait
Resource: https://www.ebi.ac.uk/gwas

Genes (490):
A1CF, A4GALT, ABCC1, ABLIM3, ABO, ACAD10, ACSF3, ACSS2, ACVR2A, ACVR2B, ADAM28, ADAMTS7, AFF4, AFG2B, AGMAT, AHR, AHRR, AK5, AK6, AKAP7, AKR1A1, ALDH2, ALMS1, AMACR, ANOS1,
ANXA9, APH1B, APOL3, AQP4, ARFRP1, ARG1, ARID5B, ARL15, ARNT, ASAH2B, ASTN2, ATF1, ATXN2, ATXN7, BABAM2, BCAR3, BCAS1, BCAS3, BCL2L14, BGLAP, BIN3, BLK, BMP4, BRD3, BTBD1,
C1QTNF3, C2, CA3, CACNA1S, CACNA2D2, CALCRL, CALR, CASP9, CASZ1, CBLB, CCDC158, CCT6A, CD34, CDC14A, CDK12, CDKAL1, CDKL5, CELA2B, CELF1, CEMIP, CEP170, CEP89, CERS2, CGNL1, CHD9,
CHMP1A, CHP1, CISD2, CLDN10, CLDN14, CNKSR3, CNNM2, COQ8A, CPLANE2, CPS1, CRCP, CRIP3, CRTC1, CSPG4, CUX2, CWH43, CXCR4, CYP1A1, CYP24A1, CYP26A1, CYP26C1, CYRIA, DAB2, DACH1, DAG1,
DCAF12, DCDC1, DCDC2, DCUN1D4, DDI2, DDX1, DENND4A, DEPTOR, DGKH, DHRS11, DMGDH, DNAJC24, DNM3, DOCK3, DPAGT1, DPEP1, DUSP9, DYDC1, DYDC2, EDEM2, EDEM3, EEF1AKMT2, EPB41L3, EPB41L5, ERBB2,
ERBB4, ETNPPL, ETV5, EXOC6, EXOG, EYA4, FAM47E-STBD1, FAM53B, FAP, FARSA, FBXL17, FGF10, FGF5, FKBP1A, FOXD2, FOXO3, FST, FUBP3, FUT2, GAB2, GATM, GCKR, GFRAL, GGT7, GLI2,
GLS2, GNAS, GPSM3, GRB10, GSS, GSTA2, H1-2, HBB, HGFAC, HLA-C, HLA-DQA1, HLA-DRB1, HMGA1, HMGCLL1, HNF4A, HNF4G, HOXD1, HOXD10, HOXD3, HOXD4, HOXD8, HOXD9, HPRT1, HTR1D, HTT,
IDI2, IGF1R, IGF2, IGFBP5, IKZF2, INO80, INS-IGF2, IQCN, IRF5, IRX1, ISL2, ITCH, ITIH4, JUND, KAT5, KBTBD2, KCNMA1, KCNQ1, KCTD1, KCTD7, KIAA1614, KLHDC7A, KNG1, KRR1, L2HGDH,
L3MBTL3, LACTB, LAMA5, LARP4B, LIMCH1, LIME1, LPIN3, LPP, LRIG1, LRP1B, LRP2, LSM4, MACROD2, MAF, MAFF, MAMSTR, MANBA, MAP2K4, MAP3K11, MARVELD3, MAU2, MCPH1, MECOM, MED1, MED24,
MED9, MFHAS1, MFSD6, MIPOL1, MLLT3, MPPED2, MPRIP, MRPS21, MRPS30, MRTFA, MSL2, MSRA, MTARC1, MTMR3, MTX1, MUC1, MUC20, MUC4, MYBPHL, MYH7B, MYO19, MYPN, NAA25, NARS2, NAT8,
NDOR1, NDRG1, NEB, NEU1, NFAT5, NFATC1, NFATC3, NFE2L2, NFKB1, NIBAN1, NIPSNAP2, NOS3, NQO1, NRG1, NRG4, NRIP1, NT5C1B, NT5C1B-RDH14, NT5C3A, NUDT15, NUDT3, OBSCN, OGFR, OR2H1, OR4A15,
OR4A5, OR4B1, OR52H1, ORC4, OSBPL2, OVOL1, PABIR1, PARD3, PARG, PAX8, PCK1, PCMTD2, PCNX3, PDCD11, PDE1A, PDILT, PFKFB2, PHLDA1, PHTF2, PIGU, PIK3R1, PIK3R3, PIP5K1B, PITPNC1, PKD1,
PKHD1, PLA2G4A, PLCB1, PLEKHM2, PLXNB1, PMF1, POR, PPARGC1A, PPDPF, PPM1B, PPM1J, PPP1R1B, PPP1R3B, PPP2R5D, PRAG1, PRDM8, PRKAG2, PRKAR1A, PRRC2C, PRRX1, PSD4, PSMD6, PSPH, PTPMT1, PTPN12,
PTPN14, PTPN3, PTPN9, QSOX2, R3HDM2, RAB11FIP5, RAB2A, RABEP2, RAD54L2, RAI1, RAI14, RALY, RASGRP1, RASIP1, RDH14, RERG, RGS12, RGS14, RGS19, RHOC, RIN3, RNASEH2C, RNF128, RNF152, RPA3,
RPL21, RPL3L, RPL7L1, RPS10, RRAGD, RRAS, RREB1, SAG, SALL1, SBF2, SCAF8, SCAPER, SCARB2, SDCBP2, SDCCAG8, SENP2, SETBP1, SFMBT1, SH3YL1, SHH, SHLD2, SHROOM3, SIM1, SIN3A, SIPA1L3,
SKIL, SLC15A2, SLC22A2, SLC22A3, SLC22A4, SLC25A29, SLC25A43, SLC28A2, SLC2A9, SLC34A1, SLC35G2, SLC39A13, SLC47A1, SLC6A13, SLC7A13, SLC7A6, SLC7A9, SLC8A1, SLC9A3, SLC9A4, SLC9B2, SMAD3, SMAD7, SMG6, SMIM29,
SND1, SNX33, SORBS1, SORL1, SOS2, SPATA2L, SPATA7, SPEG, SPI1, SPTBN1, STC1, STEEP1, STON2, STRA6, SUFU, SUPT3H, SVIL, SYN2, SYPL2, SYT1, TANC1, TBC1D21, TBX2, TCEA3, TET2,
TEX14, TFCP2L1, TFDP2, TFEB, TGFBR2, THADA, TMEM116, TMEM239, TMEM266, TMEM60, TNP1, TNRC6B, TP53INP2, TPCN2, TPM1, TPPP, TRAP1, TRIB1, TRIM32, TRIM46, TRIM49B, TRIP12, TSPAN14, TSPAN33, TSPAN9,
TUFM, UBAP2, UBE2H, UBE2Q2, UBE2R2, UGT8, UMOD, UNC80, UNCX, USP34, USP38, VEGFA, VIL1, VKORC1L1, WBP1L, WBP2NL, WDR1, WDR37, WDR41, WDR72, WDR73, WDR87, WNT7A, WWP1, WWP2,
XKR6, XYLB, YY1, ZBTB38, ZDHHC18, ZFHX3, ZFP36L2, ZGPAT, ZMAT5, ZNF165, ZNF260, ZNF436, ZNF585A, ZNF641, ZNF713

Gene set: ESTIMATED GLOMERULAR FILTRATION RATE
